microRNA set: UBR4
Species: Homo sapiens
Database: miEAA, NPInter precursor

microRNAs (1):
- hsa-mir-26a-1
